# MP_ABNORMAL_MYOTOME_MORPHOLOGY

Organism: Mus musculus
Source: MSigDB 2026.2.Mm, Mammalian Phenotype Ontology

any structural anomaly of the mesoderm that is derived from the somite that is fated to become the musculature

Members (7):
- Dmrt2 (doublesex and mab-3 related transcription factor 2)
- Mecom (MDS1 and EVI1 complex locus)
- Myf5 (myogenic factor 5)
- Myf6 (myogenic factor 6)
- Pdgfra (platelet derived growth factor receptor, alpha polypeptide)
- Ripply2 (ripply transcriptional repressor 2)
- Tcf15 (transcription factor 15)

Exact source: MP:0003939
